Disease: Abnormality of earlobe
Species: Homo sapiens
Database: DisGeNET, all sources
UMLS: C4021808
Class: Anatomical Abnormality

Score 0.1 to 0.3 (9):
ATP1A3, BCR, CRKL, GLI3, PLAGL1, MAPK1, RAC1, CUL4B, HYMAI
